Organism: Homo sapiens
Source: MSigDB 2026.2.Hs, GO biological process

Members (159):
ANKRD53, PDE4DIP, MARK2, EFNA5, STMND1, OCLN, KIF21A, PPP2CB, STMN1, RNF4, HAUS6, CAV3, CHMP2B, GIT1, TRIM36, HAUS5, STMN2, FKBP4, HAUS8, MAP2, APC2, CLASP2, MAP1S, EML2, IFT54,
PARP3, ATXN7, SASS6, ARHGEF7, FAM107A, PSRC1, EPHA3, MAPRE3, HSPA1B, SKA3, DYRK1A, HAUS7, STIL, ARHGEF2, APC, CAMSAP1, HAUS2, CAMSAP3, RCC1, MID1IP1, TUBB4A, RIPOR2, NAT9, PPP2CA, GSK3A,
HAUS3, FES, PAK1, GBA2, INPP5J, GAS2L1, MAP1B, CYLD, NME7, KATNB1, MAPRE1, CIB1, MID1, EML3, HAUS1, CDK2AP2, CEP97, CKAP5, SPAG5, TBCD, MAPT, CPAP, HDAC6, BICD2, TPX2,
ARL2, GNAI1, CHMP4B, MAP9, HNRNPU, FSD1, HSPA1A, GPSM2, CHMP3, CLIP3, AURKB, CLIP1, SNCA, TAOK1, CHMP1B, SPEF1, STMN3, CDH5, BMERB1, ATAT1, SENP6, CKAP2, CHMP2A, RHOA, CHMP4A,
VPS4B, SKA2, CCSAP, MECP2, PAFAH1B1, PRKACA, BORA, CHMP7, AKAP9, NAV3, TPPP, FGF13, HAUS4, DYNC1H1, CDK5RAP2, PRKAA2, MAP6, CHMP1A, TRPV4, ABL1, SLAIN2, TRIM54, CAMSAP2, GSK3B, GAS2L2,
PRUNE1, SPAST, CEP70, MAPRE2, DIXDC1, TOGARAM1, CHMP4BP1, DRG1, ROCK1, TACC3, MAP1A, BICD1, STMN4, CDK5R1, CHMP5, NUP62, CDKL5, TTBK2, SKA1, CHMP4C, RPS3, TPR, SLAIN1, HDGFL3, CHMP6,
MAPK15, DCTN1, PLK1, NUMA1, CLTC, PRKAA1, CLASP1, RAE1, MAP6D1

Set: GOBP_REGULATION_OF_MICROTUBULE_CYTOSKELETON_ORGANIZATION
regulation of microtubule cytoskeleton organization
Exact source: GO:0070507
